EphA8 (EPH receptor A8)
Homo sapiens, KEA3, NetworKIN library

Content: substrates predicted by NetworKIN

Predicted substrates (36):
- ACP1 (acid phosphatase 1)
- ANKS1A (ankyrin repeat and sterile alpha motif domain containing 1A)
- ARNT (aryl hydrocarbon receptor nuclear translocator)
- BCAR1 (BCAR1 scaffold protein, Cas family member)
- CBL (Cbl proto-oncogene)
- CHST2 (carbohydrate sulfotransferase 2)
- CTNND1 (catenin delta 1)
- DNM1 (dynamin 1)
- EFNB1 (ephrin B1)
- EFNB2 (ephrin B2)
- EPHA1 (EPH receptor A1)
- EPHA2 (EPH receptor A2)
- EPHA3 (EPH receptor A3)
- EPHA4 (EPH receptor A4)
- EPHA5 (EPH receptor A5)
- EPHA6 (EPH receptor A6)
- EPHA7 (EPH receptor A7)
- EPHA8 (EPH receptor A8)
- EPHB1 (EPH receptor B1)
- EPHB3 (EPH receptor B3)
- EPHB4 (EPH receptor B4)
- EPHB6 (EPH receptor B6)
- EPM2A (EPM2A glucan phosphatase, laforin)
- FYN (FYN proto-oncogene, Src family tyrosine kinase)
- GRB10 (growth factor receptor bound protein 10)
- GRB2 (growth factor receptor bound protein 2)
- LYN (LYN proto-oncogene, Src family tyrosine kinase)
- NGEF (neuronal guanine nucleotide exchange factor)
- PDGFRB (platelet derived growth factor receptor beta)
- PIK3CG (phosphatidylinositol-4,5-bisphosphate 3-kinase catalytic subunit gamma)
- PIK3R1 (phosphoinositide-3-kinase regulatory subunit 1)
- RASA1 (RAS p21 protein activator 1)
- SLITRK6 (SLIT and NTRK like family member 6)
- TIAM1 (TIAM Rac1 associated GEF 1)
- VAV2 (vav guanine nucleotide exchange factor 2)
- VAV3 (vav guanine nucleotide exchange factor 3)
